Organism: Arabidopsis thaliana
Source: Gene Ontology annotations
Aspect: biological process
Evidence codes: IDA direct assay; IEA electronic annotation

Genes annotated directly (6):
- LHT1 (lysine histidine transporter 1): involved in, IDA PMID:9390441
- BAC2 (Mitochondrial substrate carrier family protein): involved in, IEA
- BAT1: involved in, IEA
- AAT1 (amino acid transporter 1): involved in, IDA PMID:15377779; IDA PMID:8618839
- MBAC1 (Mitochondrial substrate carrier family protein): involved in, IEA
- CAT5 (cationic amino acid transporter 5): involved in, IDA PMID:15377779

GO term: L-lysine transmembrane transport
The directed movement of L-lysine across a membrane.
Identifier: GO:1903401
Parent terms: is a L-lysine transport; is a L-alpha-amino acid transmembrane transport
Child terms with annotated genes: L-lysine import across plasma membrane (1)
